Disease: congenital hereditary endothelial dystrophy of cornea
Species: Mus musculus
Database: Rat Genome Database disease ontology annotations
Description: A corneal endothelial dystrophy that has material basis in homozygous or compound heterozygous mutation in the SLC4A11 gene, which encodes a sodium borate cotransporter, on chromosome 20p13 and is characterized by thickening and opacification of the cornea, altered morphology of the endothelium, and secretion of an abnormal collagenous layer at the Descemet membrane.
Identifier: DOID:0060649
Synonyms: CHED; CHED2; congenital hereditary endothelial dystrophy of the cornea; corneal dystrophy, congenital hereditary endothelial; corneal endothelial dystrophy 2; corneal endothelial dystrophy 2, autosomal recessive
Parent terms: is a autosomal recessive disease; is a corneal endothelial dystrophy; is a physical disorder
Evidence codes: IAGP association of genotype and phenotype; ISO sequence orthology

Genes annotated directly (1):
- Slc4a11 (solute carrier family 4, sodium bicarbonate transporter-like, member 11): IAGP from MouseDO; ISO from CTD; ISO from OMIM; 1 more
